nucleoside metabolic process
Homo sapiens, Harmonizome dataset GO Biological Process Annotations 2023

The chemical reactions and pathways involving a nucleoside, a nucleobase linked to either beta-D-ribofuranose (a ribonucleoside) or 2-deoxy-beta-D-ribofuranose, (a deoxyribonucleoside), e.g. adenosine, guanosine, inosine, cytidine, uridine and deoxyadenosine, deoxyguanosine, deoxycytidine and thymidine (= deoxythymidine). (Gene Ontology, GO_0009116)

Link: http://amigo.geneontology.org/amigo/term/GO_0009116
Set type: biological process
Association: gene-biological process associations from curated gene annotations
Measurement: association by literature curation

Genes (10):
TYMP, MACROD2, NME4, MACROD1, NT5C3A, NT5C1A, OARD1, NME5, ERH, UPP2
